Organism: Homo sapiens
Source: Harmonizome dataset GO Biological Process Annotations 2025
Set type: biological process
Association: gene-biological process associations from curated gene annotations
Measurement: association by literature curation

Genes (69):
AKAP6, AKAP7, ANK3, ASIC5, CHRNA1, CHRNA4, CLN3, DMD, GNA11, GNA14, GPER1, KCNA1, KCNA10, KCNA2, KCNA3, KCNA4, KCNA5, KCNA6, KCNA7, KCNB1, KCNB2, KCNC1, KCNC2, KCNC3, KCNC4,
KCND1, KCND2, KCND3, KCNE1, KCNE2, KCNE3, KCNE4, KCNE5, KCNF1, KCNG1, KCNG2, KCNG3, KCNG4, KCNH2, KCNIP2, KCNJ2, KCNK16, KCNK2, KCNK4, KCNMB3, KCNMB4, KCNQ1, KCNQ2, KCNS1, KCNS2,
KCNS3, KCNV1, KCNV2, MYH14, SCN10A, SCN11A, SCN1A, SCN1B, SCN2A, SCN2B, SCN3A, SCN3B, SCN4A, SCN4B, SCN5A, SCN8A, SCN9A, SLC4A3, YWHAH

Gene list: action potential
A process in which membrane potential cycles through a depolarizing spike, triggered in response to depolarization above some threshold, followed by repolarization. This cycle is driven by the flow of ions through various voltage gated channels with different thresholds and ion specificities. (Gene Ontology, GO_0001508)
Link: http://amigo.geneontology.org/amigo/term/GO:0001508
